KLHDC2
Homo sapiens, Enrichr library BioPlex 2017

Set type: proteins that physically interact with the named protein or belong to its complex
Resource: http://bioplex.hms.harvard.edu/

Genes (32):
ARIH1 CCT2 CCT3 CCT5 CCT6A CCT6B CCZ1 CUL2 CUL5 DNAAF2 DNAAF8 ELOB ELOC FAIM FEZ1 GLMN IPO9 KLHL42 NMD3 NUDCD3 PFDN1 PFDN2 PFDN5 PTOV1 RAB2A
RNF169 RSAD1 SELENOS STUB1 SYDE1 TENT5A UBE3D
